Organism: Homo sapiens
Source: miEAA, miRTarBase mature

microRNAs (41):
- hsa-miR-302b-3p
- hsa-miR-4762-5p
- hsa-miR-935
- hsa-miR-520b-3p
- hsa-miR-197-3p
- hsa-miR-520e-3p
- hsa-miR-135a-5p
- hsa-miR-411-5p
- hsa-miR-3972
- hsa-miR-4755-3p
- hsa-miR-4668-5p
- hsa-miR-5006-5p
- hsa-miR-374a-5p
- hsa-miR-302a-3p
- hsa-miR-135b-5p
- hsa-miR-372-3p
- hsa-miR-1202
- hsa-miR-4275
- hsa-miR-302c-3p
- hsa-miR-195-5p
- hsa-miR-222-3p
- hsa-miR-193b-5p
- hsa-miR-302e
- hsa-miR-519b-3p
- hsa-miR-520c-3p
- hsa-miR-302d-3p
- hsa-miR-3686
- hsa-miR-708-3p
- hsa-miR-373-3p
- hsa-miR-520d-3p
- hsa-miR-519a-3p
- hsa-miR-16-5p
- hsa-miR-483-5p
- hsa-miR-3613-3p
- hsa-miR-15a-5p
- hsa-miR-15b-5p
- hsa-miR-93-5p
- hsa-miR-1303
- hsa-miR-519c-3p
- hsa-miR-6832-5p
- hsa-miR-520a-3p

microRNA set: DPP8
